GO term: positive regulation of protein localization to spindle pole body
Species: Danio rerio
Database: Gene Ontology annotations
Description: Any process that activates or increases the frequency, rate or extent of protein localization to spindle pole body.
Identifier: GO:1902365
Synonyms: positive regulation of protein localisation to spindle pole body; up regulation of protein localisation to spindle pole body; up regulation of protein localization to spindle pole body; up-regulation of protein localisation to spindle pole body; up-regulation of protein localization to spindle pole body; upregulation of protein localisation to spindle pole body
Parent terms: is a regulation of protein localization to spindle pole body; is a positive regulation of protein localization
Regulates: positively regulates protein localization to spindle pole body
Aspect: biological process
Evidence codes: IBA biological aspect of ancestor

Genes annotated directly (1):
- numa1 (nuclear mitotic apparatus protein 1): involved in, IBA
